Set: sgt-1
Species: Caenorhabditis elegans
Database: WormEnrichr library PPI Hubs BioGRID 2018
Set type: interaction partners of the named gene

Genes (32):
abu-14, apy-1, B0507.1, C06E4.2, C14B1.2, C15H9.9, C24A3.2, casy-1, ccdc-47, ces-1, ckr-1, cul-1, cyp-35D1, dnj-2, enpl-1, eppl-1, gly-5, lec-1, mom-2, mtx-1, pqn-54, pqn-71, R02F11.1, R05H5.3, spi-2,
spig-17, srlf-35, srlf-4, tomm-20, trap-4, Y38H6C.8, zipt-3
